C6/36_cell
Homo sapiens, Enrichr library Jensen TISSUES

Set type: genes or proteins expressed in a tissue or cell type
Resource: http://tissues.jensenlab.org/

Genes (9):
AK4 CALR3 CD40LG DHODH ERF MAPRE2 PRPS1 SENP8 TRT-TGT3
